Organism: Homo sapiens
Source: Harmonizome dataset HMDB Metabolites of Enzymes
Set type: metabolite
Association: protein-metabolite associations by manual literature curation
Measurement: association by literature curation

Genes (80):
- ACAP1 (ArfGAP with coiled-coil, ankyrin repeat and PH domains 1)
- ASAP1 (ArfGAP with SH3 domain, ankyrin repeat and PH domain 1)
- ATP10A (ATPase phospholipid transporting 10A (putative))
- ATP10B (ATPase phospholipid transporting 10B (putative))
- ATP10D (ATPase phospholipid transporting 10D (putative))
- ATP11A (ATPase phospholipid transporting 11A)
- ATP11B (ATPase phospholipid transporting 11B (putative))
- ATP11C (ATPase phospholipid transporting 11C (ATP11C blood group))
- ATP8A1 (ATPase phospholipid transporting 8A1)
- ATP8A2 (ATPase phospholipid transporting 8A2)
- ATP8B1 (ATPase phospholipid transporting 8B1)
- ATP8B2 (ATPase phospholipid transporting 8B2)
- ATP8B3 (ATPase phospholipid transporting 8B3)
- ATP8B4 (ATPase phospholipid transporting 8B4 (putative))
- ATP9A (ATPase phospholipid transporting 9A)
- CAVIN2 (caveolae associated protein 2)
- INPP5D (inositol polyphosphate-5-phosphatase D)
- INPPL1 (inositol polyphosphate phosphatase like 1)
- PIGA (phosphatidylinositol glycan anchor biosynthesis class A)
- PIGB (phosphatidylinositol glycan anchor biosynthesis class B)
- PIGC (phosphatidylinositol glycan anchor biosynthesis class C)
- PIGF (phosphatidylinositol glycan anchor biosynthesis class F)
- PIGG (phosphatidylinositol glycan anchor biosynthesis class G (EMM blood group))
- PIGH (phosphatidylinositol glycan anchor biosynthesis class H)
- PIGL (phosphatidylinositol glycan anchor biosynthesis class L)
- PIGM (phosphatidylinositol glycan anchor biosynthesis class M)
- PIGN (phosphatidylinositol glycan anchor biosynthesis class N)
- PIGO (phosphatidylinositol glycan anchor biosynthesis class O)
- PIGQ (phosphatidylinositol glycan anchor biosynthesis class Q)
- PIGS (phosphatidylinositol glycan anchor biosynthesis class S)
- PIGT (phosphatidylinositol glycan anchor biosynthesis class T)
- PIGU (phosphatidylinositol glycan anchor biosynthesis class U)
- PIGV (phosphatidylinositol glycan anchor biosynthesis class V)
- PIGW (phosphatidylinositol glycan anchor biosynthesis class W)
- PIGX (phosphatidylinositol glycan anchor biosynthesis class X)
- PIGY (phosphatidylinositol glycan anchor biosynthesis class Y)
- PIGZ (phosphatidylinositol glycan anchor biosynthesis class Z (Gwada blood group))
- PIK3C3 (phosphatidylinositol 3-kinase catalytic subunit type 3)
- PIK3CA (phosphatidylinositol-4,5-bisphosphate 3-kinase catalytic subunit alpha)
- PIK3CB (phosphatidylinositol-4,5-bisphosphate 3-kinase catalytic subunit beta)
- PIK3CD (phosphatidylinositol-4,5-bisphosphate 3-kinase catalytic subunit delta)
- PIK3CG (phosphatidylinositol-4,5-bisphosphate 3-kinase catalytic subunit gamma)
- PIP4P1 (phosphatidylinositol-4,5-bisphosphate 4-phosphatase 1)
- PIP4P2 (phosphatidylinositol-4,5-bisphosphate 4-phosphatase 2)
- PISD (phosphatidylserine decarboxylase)
- PITPNA (phosphatidylinositol transfer protein alpha)
- PITPNB (phosphatidylinositol transfer protein beta)
- PITPNC1 (phosphatidylinositol transfer protein cytoplasmic 1)
- PITPNM1 (phosphatidylinositol transfer protein membrane associated 1)
- PITPNM2 (phosphatidylinositol transfer protein membrane associated 2)
- PITPNM3 (PITPNM family member 3)
- PLA1A (phospholipase A1 member A)
- PLCB1 (phospholipase C beta 1)
- PLCB2 (phospholipase C beta 2)
- PLCB3 (phospholipase C beta 3)
- PLCB4 (phospholipase C beta 4)
- PLCD1 (phospholipase C delta 1)
- PLCD3 (phospholipase C delta 3)
- PLCD4 (phospholipase C delta 4)
- PLCE1 (phospholipase C epsilon 1)
- PLCG1 (phospholipase C gamma 1)
- PLCG2 (phospholipase C gamma 2)
- PLCH1 (phospholipase C eta 1)
- PLCH2 (phospholipase C eta 2)
- PLCXD1 (phosphatidylinositol specific phospholipase C X domain containing 1)
- PLCXD2 (phosphatidylinositol specific phospholipase C X domain containing 2)
- PLCXD3 (phosphatidylinositol specific phospholipase C X domain containing 3)
- PLCZ1 (phospholipase C zeta 1)
- PLEKHA8 (pleckstrin homology domain containing A8)
- PLSCR1 (phospholipid scramblase 1)
- PLSCR2 (phospholipid scramblase 2)
- PLSCR3 (phospholipid scramblase 3)
- PLSCR4 (phospholipid scramblase 4)
- PLSCR5 (phospholipid scramblase family member 5)
- PLTP (phospholipid transfer protein)
- PREX1 (phosphatidylinositol-3,4,5-trisphosphate dependent Rac exchange factor 1)
- PTDSS1 (phosphatidylserine synthase 1)
- PTDSS2 (phosphatidylserine synthase 2)
- PTEN (phosphatase and tensin homolog)
- TPTE2 (transmembrane phosphoinositide 3-phosphatase and tensin homolog 2)

Gene set: PIP2(18:2(9Z,12Z)/18:0)
Link: http://www.hmdb.ca/metabolites/HMDB10099
